microRNA set: EGR1
Species: Homo sapiens
Database: miEAA, NPInter mature

microRNAs (64):
hsa-miR-541-3p, hsa-miR-607, hsa-miR-548s, hsa-miR-4274, hsa-miR-877-3p, hsa-miR-34c-3p, hsa-miR-1253, hsa-miR-885-3p, hsa-miR-205-5p, hsa-miR-377-3p, hsa-miR-191-3p, hsa-miR-506-3p, hsa-miR-181a-3p, hsa-miR-1299, hsa-miR-124-3p, hsa-miR-92b-3p, hsa-miR-429, hsa-miR-551b-3p, hsa-miR-892b, hsa-miR-1265, hsa-miR-106a-3p, hsa-miR-593-3p, hsa-miR-1236-3p, hsa-miR-181b-5p, hsa-miR-200b-3p,
hsa-miR-150-3p, hsa-miR-524-3p, hsa-miR-525-3p, hsa-miR-4271, hsa-miR-200c-3p, hsa-miR-371a-3p, hsa-miR-32-3p, hsa-miR-148a-3p, hsa-miR-206, hsa-miR-135b-3p, hsa-miR-3179, hsa-miR-516b-3p, hsa-miR-25-3p, hsa-miR-589-3p, hsa-miR-3202, hsa-miR-3153, hsa-miR-3199, hsa-miR-363-3p, hsa-miR-1255a, hsa-miR-548c-3p, hsa-miR-3065-3p, hsa-miR-181c-3p, hsa-miR-186-3p, hsa-miR-92a-1-5p, hsa-miR-30c-1-3p,
hsa-miR-1255b-5p, hsa-miR-890, hsa-miR-4251, hsa-miR-2110, hsa-miR-580-3p, hsa-miR-4307, hsa-miR-16-1-3p, hsa-miR-367-3p, hsa-miR-744-3p, hsa-miR-1288-3p, hsa-miR-9-3p, hsa-miR-203a-3p, hsa-miR-1179, hsa-miR-378c
